Transcription factor: SIM2 (SIM bHLH transcription factor 2)
Species: Homo sapiens
Database: ChEA3 tissue library, colon
Content: genes co-expressed with the factor in samples of this tissue

Co-expressed genes (300):
ZNF584, AP1S3, CHAF1B, ARHGEF4, GSTO2, ZNF121, ACTR3B, TYRO3, CFAP418, MED17, RPGRIP1L, RBM28, CCNYL2, AC007040.11, DFFA, ESCO2, EIF4E, MISO1, DDX19A, TTL, MMS22L, PDE12, TERF1, KCNJ14, GINS3,
ZNF7, ZNF695, ZNF543, PTCD2, XRCC2, TUBGCP4, QTRT2, VIRMA, RCN2, ZNF714, SKA1, LRRC37A9P, LETM2, LRRC8E, LINC02210, KAT7, ICE2, ZNF639, STK3, MCOLN3, IQANK1, EXOSC2, ZNG1E, ZNF620, TMEM120B,
DPF2, ZNF16, PRELID3A, DMBX1, HSPA4L, FOXL2NB, USP49, RAD51D, CEP135, DDX55, FBXO22, MTBP, COA1, NAA25, TLCD5, TRUB2, NRDE2, CCDC150, SLC29A4, METTL16, METTL8, IFT81, CEP78, FAM161A, THOC5,
AUNIP, CSPG4P12, NEU3, TRIM72, DDHD1, ACP7, NOL9, DNTTIP2, MCM8, RPAIN, FANCD2, MTPAP, SLC4A5, CCP110, COA7, AC156455.2, TFAP4, DDX25, TYW5, IZUMO2, RAET1E, ZNF621, CFAP74, ARMC3, DENND2C,
ONECUT3, WDR62, AGO3, FAM234B, ZCCHC4, GVQW1, TSPAN10, SLC9A7, ZNF713, ZNF544, SCD5, ZNF483, FBXL2, KCNJ11, LYRM4, CEP76, EXOSC6, KSR2, KCNA7, POLE, PCNX4, CIMIP5, NPLOC4, ATP8B3, SEH1L,
FCF1, RNFT2, HDIP1, TTF2, NPHP1, FER, RP11-551L14.4, GNB5, SCLY, GINS4, ELMOD1, MIR9-1HG, FEM1A, STKLD1, ZNF37A, RILPL1, MCPH1, GPALPP1, CDIN1, THUMPD1, SLC35D4, PDZD7, METTL6, SLC25A30, MRPS23,
DDX10, XPNPEP3, PDP2, KCTD19, DDX18, KB-1980E6.2, MTO1, NQO2, RP11-111M22.2, ZGRF1, FBXO27, MLANA, LRP2BP, DHODH, ZNF557, HEATR6, PAXIP1, FUT1, RPL7L1, ZDHHC15, MOCS3, POLR1A, PUS7L, LCA5L, ANKLE2,
ZNF670-ZNF695, CFAP70, FAM227A, DPF1, C2orf81, ZNF114, MTAP, DNAL1, CYP3A43, HAP1, TTC7B, TBX4, NOM1, ZNF445, RP11-382D8.5, TBC1D32, NPFFR1, NEK5, PSPN, ZC3H14, CHRNB4, PLEKHD1, OLA1P3, ZNF562, USP46,
ZNF778, WDR31, WDR12, USH2A, CREG2, CHEK1, CMSS1, CEP97, TRIM41, AL354822.1, RP5-1063M23.3, SHQ1, RP1L1, PIAS2, TRIM59, STK33, SCAI, KICS2, ACOXL, GMEB1, CA14, PCDHA9, ZBTB8A, ADGRD2, CORIN,
TMC2, SRD5A1, ZNF431, RP11-586D19.1, ASB3, IQCF1, WDR3, ARIH1, TBC1D30, TRIM73, C16orf95, SLC13A4, AL023806.1, SPC24, NME7, ANKLE1, ZNF738, GALR1, NUP107, ARSG, TOR1AIP2, CTD-2311M21.2, ALDH7A1, DRC3, PXYLP1,
GSTCD, ZNF37BP, ABHD1, EMC1, RP11-307A17.2, ZNF843, ABHD12B, NAF1, ZNF215, SFXN2, KCNB1, SYT12, ZNF430, HOGA1, IFT22, KIR3DX1, RPAP2, DHX57, INTU, RAB36, HMGB1P8, PGBD4, RTL10, ACBD7, AC000367.1,
FZD3, TMEM68, MRPS17P1, ZNF286B, RP11-646I6.3, TAF8, KCNG4, TMEM145, SLC27A1, URB1, MORC4, CYB5R5, HHLA1, RAD9B, MORN4, AC004813.1, ARL17A, LCLAT1, KNOP1, RPP14, C12orf60, PHAF1, IMPG2, CCDC125, RP11-444E17.6
